Beta-klotho (KLB)
Therapeutic Target Database, clinical trial target

Gene: KLB
Synonyms: Klotho beta-like protein; BetaKlotho; BKL
Class: Glycosylase
Function: Probably inactive as a glycosidase. Increases the ability of FGFR1 and FGFR4 to bind FGF21. Contributes to the transcriptional repression of cholesterol 7-alpha-hydroxylase (CYP7A1), the rate-limiting enzyme in bile acid synthesis.

Drugs by highest clinical status
Phase 2: MK-3655
Phase 1: NGM313 (modulator)
